GO term: proline dipeptidase activity
Species: Escherichia coli K-12
Database: Gene Ontology annotations
Description: Catalysis of the reaction: H2O + a dipeptide with proline at the C-terminal = L-proline + a standard alpha amino acid.
Identifier: GO:0102009
Parent terms: is a dipeptidase activity
Aspect: molecular function
Evidence codes: IEA electronic annotation

Genes annotated directly (1):
- pepQ (Xaa-Pro dipeptidase): enables, IEA
